microRNA set: poly-ADP-D-ribose modification-dependent protein binding (GO:0160004)
Species: Mus musculus
Database: miEAA, GO Annotations indirect mature

microRNAs (3):
- mmu-miR-129-5p
- mmu-miR-669b-5p
- mmu-miR-5101
